arrhythmogenic right ventricular dysplasia 10
Rattus norvegicus, Rat Genome Database disease ontology annotations

An arrhythmogenic right ventricular dysplasia that has material basis in heterozygous mutation in the desmoglein-2 gene (DSG2) on chromosome 18q12.

Identifier: DOID:0110081
Synonyms: arrhythmogenic right ventricular cardiomyopathy 10; arrhythmogenic right ventricular cardiomyopathy, type 10; ARVC10; ARVD10; familial arrhythmogenic right ventricular dysplasia 10
Parent terms: is a arrhythmogenic right ventricular cardiomyopathy; is a autosomal dominant disease
Evidence codes: ISO sequence orthology; ISS sequence or structural similarity

Genes annotated directly (3):
- Dsg2 (desmoglein 2): ISO from CTD; ISO from OMIM; ISO from ClinVar PMID:16199547; 1 more
- Dync2h1 (dynein cytoplasmic 2 heavy chain 1): ISO from ClinVar PMID:23456818
- Prkar1a (protein kinase cAMP-dependent type I regulatory subunit alpha): ISO from ClinVar PMID:25741868
